Organism: Homo sapiens
Source: Harmonizome dataset GeneSigDB Published Gene Signatures
Set type: PubMedID
Association: gene-PubMedID associations by PubMedID of publication reporting gene signature
Measurement: association by data aggregation

Genes (9):
- CSF1 (colony stimulating factor 1)
- ELN (elastin)
- FBN1 (fibrillin 1)
- IL1B (interleukin 1 beta)
- ITGB6 (integrin subunit beta 6)
- LIPA (lipase A, lysosomal acid type)
- LOXL1 (lysyl oxidase like 1)
- LTBP4 (latent transforming growth factor beta binding protein 4)
- TLR4 (toll like receptor 4)

Set: 19286929-SuppTable6
Study: PMID:19286929
Link: http://genesigdb.org/genesigdb/signaturedetail.jsp?signatureId=19286929-SuppTable6
